Organism: Homo sapiens
Source: Enrichr library PanglaoDB Augmented 2021
Set type: marker genes of a cell type
Resource: https://panglaodb.se/

Genes (102):
- ACHE (acetylcholinesterase (Yt blood group))
- ACLY (ATP citrate lyase)
- ACTL6B (actin like 6B)
- APLP1 (amyloid beta precursor like protein 1)
- ASTN1 (astrotactin 1)
- BRCA1 (BRCA1 DNA repair associated)
- BTBD17 (BTB domain containing 17)
- C2CD4C (C2 calcium dependent domain containing 4C)
- CACNA1B (calcium voltage-gated channel subunit alpha1 B)
- CACNG4 (calcium voltage-gated channel auxiliary subunit gamma 4)
- CACNG7 (calcium voltage-gated channel auxiliary subunit gamma 7)
- CAMKV (CaM kinase like vesicle associated)
- CASKIN1 (CASK interacting protein 1)
- CBLN1 (cerebellin 1 precursor)
- CCDC177 (coiled-coil domain containing 177)
- CDK5R2 (cyclin dependent kinase 5 regulatory subunit 2)
- CELF3 (CUGBP Elav-like family member 3)
- CERS1 (ceramide synthase 1)
- CHAT (choline O-acetyltransferase)
- CHRNA3 (cholinergic receptor nicotinic alpha 3 subunit)
- CLVS2 (clavesin 2)
- CNTFR (ciliary neurotrophic factor receptor)
- COL2A1 (collagen type II alpha 1 chain)
- CRABP1 (cellular retinoic acid binding protein 1)
- CRMP1 (collapsin response mediator protein 1)
- CSPG5 (chondroitin sulfate proteoglycan 5)
- DLL3 (delta like canonical Notch ligand 3)
- DPYSL5 (dihydropyrimidinase like 5)
- DRD2 (dopamine receptor D2)
- ECEL1 (endothelin converting enzyme like 1)
- EFNA2 (ephrin A2)
- EFNB3 (ephrin B3)
- EPHA8 (EPH receptor A8)
- FAM171A2 (family with sequence similarity 171 member A2)
- FBLL1 (fibrillarin like rRNA 2'-O-methyltransferase 1)
- GAL3ST3 (galactose-3-O-sulfotransferase 3)
- GAP43 (growth associated protein 43)
- GDAP1L1 (ganglioside induced differentiation associated protein 1 like 1)
- GRM8 (glutamate metabotropic receptor 8)
- HCN4 (hyperpolarization activated cyclic nucleotide gated potassium channel 4)
- IGDCC3 (immunoglobulin superfamily DCC subclass member 3)
- IGFBPL1 (insulin like growth factor binding protein like 1)
- INA (internexin neuronal intermediate filament protein alpha)
- JPH3 (junctophilin 3)
- KCNB2 (potassium voltage-gated channel subfamily B member 2)
- KCNQ2 (potassium voltage-gated channel subfamily Q member 2)
- KIF1A (kinesin family member 1A)
- KIF5A (kinesin family member 5A)
- KLHL23 (kelch like family member 23)
- LIN28B (lin-28 RNA binding posttranscriptional regulator B)
- LINGO1 (leucine rich repeat and Ig domain containing 1)
- LRCH2 (leucine rich repeats and calponin homology domain containing 2)
- MAGEL2 (MAGE family member L2)
- MEX3A (mex-3 RNA binding family member A)
- MPP2 (MAGUK p55 scaffold protein 2)
- MSI1 (musashi RNA binding protein 1)
- MYT1 (myelin transcription factor 1)
- NCAN (neurocan)
- NEFM (neurofilament medium chain)
- NKAIN1 (sodium/potassium transporting ATPase interacting 1)
- NYAP1 (neuronal tyrosine phosphorylated phosphoinositide-3-kinase adaptor 1)
- OGDHL (oxoglutarate dehydrogenase L)
- PCDH8 (protocadherin 8)
- PCDHA2 (protocadherin alpha 2)
- PHF21B (PHD finger protein 21B)
- PLPPR5 (phospholipid phosphatase related 5)
- POU3F2 (POU class 3 homeobox 2)
- PPM1E (protein phosphatase, Mg2+/Mn2+ dependent 1E)
- PRPH (peripherin)
- PURG (purine rich element binding protein G)
- RCOR2 (REST corepressor 2)
- REEP2 (receptor accessory protein 2)
- RGS8 (regulator of G protein signaling 8)
- RHBDL3 (rhomboid like 3)
- RIMS4 (regulating synaptic membrane exocytosis 4)
- RND2 (Rho family GTPase 2)
- SCG2 (secretogranin II)
- SLC10A4 (solute carrier family 10 member 4)
- SLC18A3 (solute carrier family 18 member A3)
- SLC5A7 (solute carrier family 5 member 7)
- SLC8A2 (solute carrier family 8 member A2)
- SNAP91 (synaptosome associated protein 91)
- SPSB4 (splA/ryanodine receptor domain and SOCS box containing 4)
- ST8SIA2 (ST8 alpha-N-acetyl-neuraminide alpha-2,8-sialyltransferase 2)
- STMN1 (stathmin 1)
- STMN2 (stathmin 2)
- SULT4A1 (sulfotransferase family 4A member 1)
- SYT4 (synaptotagmin 4)
- TAC1 (tachykinin precursor 1)
- TMEFF1 (transmembrane protein with EGF like and two follistatin like domains 1)
- TMEM151B (transmembrane protein 151B)
- TMEM179 (transmembrane protein 179)
- TMEM59L (transmembrane protein 59 like)
- TMSB15A (thymosin beta 15A)
- TRAPPC13P1 (trafficking protein particle complex 13 pseudogene 1)
- TUBB2B (tubulin beta 2B class IIb)
- TUBB3 (tubulin beta 3 class III)
- UNC13A (unc-13 homolog A)
- VANGL2 (VANGL planar cell polarity protein 2)
- VGF (VGF nerve growth factor inducible)
- ZCCHC12 (zinc finger CCHC-type containing 12)
- ZDHHC22 (zDHHC palmitoyltransferase 22)

Gene list: Cholinergic Neurons
